Transcription factor: ZNF182 (zinc finger protein 182)
Species: Homo sapiens
Database: ChEA3 tissue library, heart
Content: genes co-expressed with the factor in samples of this tissue

Co-expressed genes (300):
COP1 TSLIG2 ZFP69 PPP1R21 IFT74 INTS8 UPF2 ZNF285 ZNF222 ALKBH8 ZNF18 PRIMPOL GLMN NSMCE2 HDAC8 ZFP1 METTL4 GDPD1 IFT54 ZNF223 AC084219.2 ZNF45 SLC4A1AP TRAPPC13 CDKN2AIP
CCDC47 GDAP1 ZNF461 INTS14 ZNF143 USP48 ZBTB14 PPWD1 PACRGL UBE2K CSDE1 GTF3C3 SUPT20H MTM1 IMPACT RABEP1 PARN MIOS BTBD8 MSL3 INTS9 SPIN2B MBIP TTC12 ZNF670
TTC13 AIMP1 DHX40 NUP88 LRRC34 SNX4 PEX3 SAAL1 RBM34 RIOK2 FAM76B C1orf54 WASHC3 HBS1L COPS2 DNAJC24 DNAAF11 THUMPD2 ZNF846 BIVM-ERCC5 PARP6 LCA5 PLS1 ELP3 COG2
EXOC2 TRIP4 EAF2 DMC1 RAD51C LRRC27 CTR9 PLRG1 NSMAF MIER1 SCFD1 MTIF2 PAK1IP1 TDRD7 RMP64 DZANK1 CRYZ ACAD11 ZNF146 CFAP36 RAD17 UTP15 FSAF1 PIGF ZNF420
FRRS1 CEP19 SMC6 SLC35G1 ZNF510 UFSP2 PTPRA NSL1 ZNF879 PSME3 ZNF700 TOP6BL THYN1 DCLRE1C PUS10 ACTR5 ZCWPW1 CAPRIN2 CBLL1 ZNF202 CLNS1A MLH1 HSPA4 PRPF4 UBA3
PMS1 WDR75 NOL8 SLC35A1 MAP4K3 PSME1 CCDC62 PTCD3 ZNF346 TTC21A NUB1 CDC27 RSL1D1 DNAJA2 ENPP5 CTNNBL1 ZNF2 MAGOH RBM41 RWDD3 TFB2M OTUD6B ZNF34 ZNF234 CCDC158
ARPC4-TTLL3 BCCIP PRPF39 DCPS MAT2B ZHX1-C8orf76 TRIM21 RECQL ODR4 THOC1 VBP1 CEP44 SLC10A7 ZFAND4 TSNAXIP1 TRAPPC8 SLC25A3 PFN4 NEK11 PSMB7 IFT46 RMC1 IPO8 GLRX3 TPP2
LYG1 TCEANC CAPN14 NHEJ1 CDKN3 TRMT61B CNOT6 PSMD6 IFT27 ENOX1 CDK8 NUDT6 TRIT1 ZNF622 INMT-MINDY4 DROSHA TANK THSD7B SMG8 BBS4 MCF2 PARP11 EXTL2 SIRAL1 MBD2
RP11-1012A1.4 AURKC KRABD1 HEATR5B ATG16L1 ZNF418 RNASEH2B VPS45 UBLCP1 RP11-793H13.10 CFAP161 DCAF6 ALKBH3 FAM114A2 RIT1 ZNF229 CTD-2027I19.2 C10orf95 MTRR FAM13C POLE2 GART FAM13B MYNN B3GALNT2
ZNF530 SPA17 GEMIN5 BECN1 SLC35D2 AC008074.1 MSANTD2 PTPN12 U2SURP NFKB1 LZTFL1 MSH3 SUCO NUP160 SHLD1 TM9SF3 MAK16 GLT1D1 EHF TXNRD3 EIF2D CYP7B1 CANX AC002985.3 PMS2
THRAP3 CATSPER3 TRNAU1AP EBNA1BP2 HSD17B12 ZFYVE21 MED23 PRRG2 AP3B1 POLR1B DPH5 RNGTT FBXO28 BBS7 PPP1R36 STRN3 ZFP91-CNTF LHX9 KLHDC1 AKAP7 CDK5RAP1 RUNDC3B RABGEF1 UCHL5 FCRL1
CRTAM METTL9 CDC16 ZNF33B WDR25 ZMYND15 USO1 CHURC1-FNTB GTPBP10 OXSR1 CTD-2192J16.17 NPM2 DEPDC5 FAM149A ELL3 VPS26A SUPV3L1 CEACAM21 MTMR14 SKAP1 ABI1 RP1-101G11.2 GPRASP3 TBP TSKS
